Peri-islet Schwann Cells
Homo sapiens, Enrichr library PanglaoDB Augmented 2021

Set type: marker genes of a cell type
Resource: https://panglaodb.se/

Genes (114):
- ADCY6 (adenylate cyclase 6)
- ADGRL2 (adhesion G protein-coupled receptor L2)
- ADGRL3 (adhesion G protein-coupled receptor L3)
- AGAP1 (ArfGAP with GTPase domain, ankyrin repeat and PH domain 1)
- ALDH7A1 (aldehyde dehydrogenase 7 family member A1)
- AMOTL2 (angiomotin like 2)
- ANK2 (ankyrin 2)
- ANTXR1 (ANTXR cell adhesion molecule 1)
- ARNT2 (aryl hydrocarbon receptor nuclear translocator 2)
- ASAP3 (ArfGAP with SH3 domain, ankyrin repeat and PH domain 3)
- BOC (BOC cell adhesion associated, oncogene regulated)
- CACNA2D1 (calcium voltage-gated channel auxiliary subunit alpha2delta 1)
- CAP2 (cyclase associated actin cytoskeleton regulatory protein 2)
- CDH11 (cadherin 11)
- CHST3 (carbohydrate sulfotransferase 3)
- CNTFR (ciliary neurotrophic factor receptor)
- COL16A1 (collagen type XVI alpha 1 chain)
- COL4A1 (collagen type IV alpha 1 chain)
- COL4A2 (collagen type IV alpha 2 chain)
- CPE (carboxypeptidase E)
- CSRNP3 (cysteine and serine rich nuclear protein 3)
- DAB2IP (DAB2 interacting protein)
- DCLK1 (doublecortin like kinase 1)
- DENND2A (DENN domain containing 2A)
- DKK3 (dickkopf Wnt signaling pathway inhibitor 3)
- DPYSL3 (dihydropyrimidinase like 3)
- DZIP1 (DAZ interacting zinc finger protein 1)
- EDIL3 (EGF like and discoidin domains 3)
- EDNRA (endothelin receptor type A)
- EFNB3 (ephrin B3)
- EFS (embryonal Fyn-associated substrate)
- EGFL8 (EGF like domain multiple 8)
- EML1 (EMAP like 1)
- ENAH (ENAH actin regulator)
- EPB41L1 (erythrocyte membrane protein band 4.1 like 1)
- FAM13C (family with sequence similarity 13 member C)
- FARP1 (FERM, ARH/RhoGEF and pleckstrin domain protein 1)
- FAT1 (FAT atypical cadherin 1)
- FBLN1 (fibulin 1)
- FBXL7 (F-box and leucine rich repeat protein 7)
- FERMT2 (FERM domain containing kindlin 2)
- FIGN (fidgetin, microtubule severing factor)
- FRZB (frizzled related protein)
- GFRA1 (GDNF family receptor alpha 1)
- GFRA2 (GDNF family receptor alpha 2)
- GFRA3 (GDNF family receptor alpha 3)
- GJA1 (gap junction protein alpha 1)
- GLI2 (GLI family zinc finger 2)
- GPC6 (glypican 6)
- GPRC5B (G protein-coupled receptor class C group 5 member B)
- GULP1 (GULP PTB domain containing engulfment adaptor 1)
- HSPA12A (heat shock protein family A (Hsp70) member 12A)
- ID4 (inhibitor of DNA binding 4)
- IGFBP5 (insulin like growth factor binding protein 5)
- IL17RD (interleukin 17 receptor D)
- INSC (INSC spindle orientation adaptor protein)
- ITSN1 (intersectin 1)
- LARP6 (La ribonucleoprotein 6, translational regulator)
- LIFR (LIF receptor subunit alpha)
- LMOD1 (leiomodin 1)
- LRP4 (LDL receptor related protein 4)
- LRRTM1 (leucine rich repeat transmembrane neuronal 1)
- MAGI1 (membrane associated guanylate kinase, WW and PDZ domain containing 1)
- MAP1B (microtubule associated protein 1B)
- MEIS3 (Meis homeobox 3)
- MPDZ (multiple PDZ domain crumbs cell polarity complex component)
- MPZ (myelin protein zero)
- NAV2 (neuron navigator 2)
- NCKAP1 (NCK associated protein 1)
- NES (nestin)
- NFASC (neurofascin)
- NGFR (nerve growth factor receptor)
- NTM (neurotrimin)
- NUAK1 (NUAK family kinase 1)
- OBSL1 (obscurin like cytoskeletal adaptor 1)
- OLFML2A (olfactomedin like 2A)
- PALM (paralemmin)
- PARVA (parvin alpha)
- PBX1 (PBX homeobox 1)
- PCDH18 (protocadherin 18)
- PCDH7 (protocadherin 7)
- PCDHB15 (protocadherin beta 15)
- PDZRN3 (PDZ domain containing ring finger 3)
- PHLDB1 (pleckstrin homology like domain family B member 1)
- PLP1 (proteolipid protein 1)
- PNLIPRP1 (pancreatic lipase related protein 1)
- PRICKLE2 (prickle planar cell polarity protein 2)
- PTN (pleiotrophin)
- PTPN21 (protein tyrosine phosphatase non-receptor type 21)
- PTPRG (protein tyrosine phosphatase receptor type G)
- RBFOX2 (RNA binding fox-1 homolog 2)
- RUNX1T1 (RUNX1 partner transcriptional co-repressor 1)
- SCARA3 (scavenger receptor class A member 3)
- SDC3 (syndecan 3)
- SEMA3B (semaphorin 3B)
- SEMA6D (semaphorin 6D)
- SFRP1 (secreted frizzled related protein 1)
- SLIT2 (slit guidance ligand 2)
- SLITRK2 (SLIT and NTRK like family member 2)
- SLITRK6 (SLIT and NTRK like family member 6)
- TCEAL7 (transcription elongation factor A like 7)
- TEAD1 (TEA domain transcription factor 1)
- TENM3 (teneurin transmembrane protein 3)
- THY1 (Thy-1 cell surface antigen)
- TJP1 (tight junction protein 1)
- TMEM47 (transmembrane protein 47)
- TMEM98 (transmembrane protein 98)
- TRIL (TLR4 interactor with leucine rich repeats)
- TRIM2 (tripartite motif containing 2)
- TSPAN11 (tetraspanin 11)
- TUSC3 (tumor suppressor candidate 3)
- VGLL3 (vestigial like family member 3)
- YAP1 (Yes1 associated transcriptional regulator)
- ZNF423 (zinc finger protein 423)
